# NCOR1 (nuclear receptor corepressor 1)

Organism: Homo sapiens
Source: TransmiR v3, ChIP-seq

Level 1: binding at a predicted promoter (272):
hsa-mir-1913, hsa-mir-6813, hsa-mir-3692, hsa-mir-4632, hsa-mir-423, hsa-mir-32, hsa-mir-4457, hsa-mir-6773, hsa-mir-5696, hsa-mir-6741, hsa-mir-548j, hsa-mir-6077, hsa-mir-3183, hsa-mir-4537, hsa-mir-4514, hsa-mir-5010, hsa-mir-5702, hsa-mir-329-1, hsa-mir-23b, hsa-mir-7849, hsa-mir-8082, hsa-mir-5087, hsa-mir-568, hsa-mir-548aa-2, hsa-mir-6732,
hsa-mir-548ax, hsa-mir-595, hsa-mir-330, hsa-mir-99b, hsa-mir-4690, hsa-mir-9718, hsa-mir-500b, hsa-mir-6810, hsa-mir-129-1, hsa-mir-6814, hsa-mir-495, hsa-mir-1252, hsa-mir-6513, hsa-mir-6775, hsa-mir-3134, hsa-mir-1301, hsa-mir-329-2, hsa-mir-548h-2, hsa-mir-4668, hsa-mir-4257, hsa-mir-451a, hsa-mir-548f-1, hsa-mir-107, hsa-mir-647, hsa-mir-6504,
hsa-mir-3681, hsa-mir-153-2, hsa-mir-6774, hsa-mir-181c, hsa-mir-6886, hsa-mir-4452, hsa-mir-3150b, hsa-mir-3198-1, hsa-mir-6883, hsa-mir-4451, hsa-mir-101-2, hsa-mir-221, hsa-mir-12131, hsa-mir-6724-1, hsa-mir-4317, hsa-mir-4489, hsa-mir-6771, hsa-mir-4538, hsa-mir-22, hsa-mir-25, hsa-mir-887, hsa-mir-4751, hsa-mir-1197, hsa-mir-200c, hsa-mir-7850,
hsa-mir-6073, hsa-mir-4422, hsa-mir-3137, hsa-mir-6796, hsa-mir-4420, hsa-mir-4677, hsa-mir-922, hsa-mir-4732, hsa-mir-4678, hsa-mir-543, hsa-mir-3680-2, hsa-mir-619, hsa-mir-33b, hsa-mir-484, hsa-mir-144, hsa-mir-3943, hsa-mir-1538, hsa-mir-4511, hsa-mir-12136, hsa-mir-1302-10, hsa-mir-6753, hsa-mir-3186, hsa-mir-6529, hsa-mir-29b-2, hsa-mir-5190,
hsa-mir-4293, hsa-mir-6838, hsa-mir-181a-2, hsa-mir-4772, hsa-mir-1302-3, hsa-mir-563, hsa-mir-4736, hsa-mir-6745, hsa-mir-3605, hsa-mir-3679, hsa-mir-24-2, hsa-mir-10401, hsa-mir-4688, hsa-mir-6863, hsa-mir-635, hsa-mir-4669, hsa-mir-4638, hsa-mir-3157, hsa-mir-3960, hsa-mir-4795, hsa-mir-3150a, hsa-mir-548at, hsa-mir-944, hsa-mir-4672, hsa-mir-4799,
hsa-mir-3664, hsa-mir-4276, hsa-mir-4280, hsa-mir-1976, hsa-mir-548o, hsa-mir-5584, hsa-mir-9898, hsa-mir-4252, hsa-mir-4539, hsa-mir-192, hsa-mir-7846, hsa-mir-4734, hsa-mir-1914, hsa-mir-3609, hsa-mir-7-1, hsa-mir-12128, hsa-mir-194-2, hsa-mir-4733, hsa-mir-7854, hsa-mir-3184, hsa-mir-6859-1, hsa-mir-502, hsa-mir-6872, hsa-mir-23a, hsa-mir-340,
hsa-mir-4425, hsa-mir-8059, hsa-mir-3143, hsa-mir-885, hsa-mir-4726, hsa-mir-3193, hsa-mir-6728, hsa-mir-3132, hsa-mir-4796, hsa-mir-3652, hsa-mir-10522, hsa-mir-4785, hsa-mir-3197, hsa-mir-548p, hsa-mir-4289, hsa-mir-8085, hsa-mir-5684, hsa-mir-1256, hsa-mir-4493, hsa-mir-323a, hsa-mir-500a, hsa-mir-6859-2, hsa-mir-660, hsa-mir-6072, hsa-mir-603,
hsa-mir-4696, hsa-mir-380, hsa-mir-6125, hsa-mir-6081, hsa-mir-1843, hsa-mir-6880, hsa-mir-24-1, hsa-mir-6787, hsa-mir-3668, hsa-mir-6777, hsa-mir-5700, hsa-mir-181b-2, hsa-mir-501, hsa-mir-4803, hsa-mir-1284, hsa-mir-1972-1, hsa-mir-141, hsa-mir-3648-1, hsa-mir-6832, hsa-mir-1243, hsa-mir-5690, hsa-mir-6772, hsa-mir-1972-2, hsa-mir-188, hsa-mir-4437,
hsa-mir-7973-2, hsa-mir-1255b-2, hsa-mir-3678, hsa-mir-4645, hsa-mir-299, hsa-mir-4496, hsa-mir-5571, hsa-mir-7844, hsa-mir-504, hsa-mir-8072, hsa-mir-1208, hsa-mir-362, hsa-mir-758, hsa-mir-181d, hsa-mir-4728, hsa-mir-4513, hsa-mir-27b, hsa-mir-1193, hsa-mir-3200, hsa-mir-3945, hsa-mir-4526, hsa-mir-379, hsa-mir-10399, hsa-mir-492, hsa-mir-2861,
hsa-mir-5093, hsa-mir-494, hsa-mir-6831, hsa-mir-874, hsa-mir-3145, hsa-mir-6715b, hsa-mir-106b, hsa-mir-7160, hsa-mir-3661, hsa-let-7e, hsa-mir-5787, hsa-mir-93, hsa-mir-411, hsa-mir-6516, hsa-mir-125a, hsa-mir-4507, hsa-mir-6721, hsa-mir-1827, hsa-mir-3941, hsa-mir-532, hsa-mir-29c, hsa-mir-1200, hsa-mir-582, hsa-mir-4256, hsa-mir-3202-2,
hsa-mir-4265, hsa-mir-6132, hsa-mir-4659b, hsa-mir-606, hsa-mir-6506, hsa-mir-222, hsa-mir-4484, hsa-mir-11401, hsa-mir-10392, hsa-mir-4757, hsa-mir-6769a, hsa-mir-5698, hsa-mir-27a, hsa-mir-4439, hsa-mir-6724-3, hsa-mir-8070, hsa-mir-3944, hsa-mir-5194, hsa-mir-1278, hsa-mir-4674, hsa-mir-8089, hsa-mir-6129

Level 2: binding at a promoter supported by high-throughput data (115):
- hsa-mir-766
- hsa-mir-941-5
- hsa-mir-6826
- hsa-mir-4306
- hsa-mir-6769b
- hsa-mir-3198-2
- hsa-mir-6859-3
- hsa-mir-761
- hsa-mir-6719
- hsa-mir-4748
- hsa-mir-6734
- hsa-mir-6853
- hsa-mir-4518
- hsa-mir-4639
- hsa-mir-5091
- hsa-mir-3121
- hsa-mir-30c-1
- hsa-mir-3677
- hsa-mir-4782
- hsa-mir-6878
- hsa-mir-941-3
- hsa-mir-877
- hsa-mir-3912
- hsa-mir-6852
- hsa-mir-6514
- hsa-mir-6895
- hsa-mir-548o-2
- hsa-mir-6803
- hsa-mir-30e
- hsa-mir-1238
- hsa-mir-6823
- hsa-mir-6869
- hsa-mir-342
- hsa-mir-638
- hsa-mir-30b
- hsa-mir-941-2
- hsa-mir-6847
- hsa-mir-3122
- hsa-mir-1302-4
- hsa-mir-4644
- hsa-mir-4654
- hsa-mir-3657
- hsa-mir-612
- hsa-mir-4506
- hsa-mir-1248
- hsa-mir-623
- hsa-mir-6742
- hsa-mir-941-4
- hsa-mir-762
- hsa-mir-320a
- hsa-mir-4802
- hsa-mir-1296
- hsa-mir-556
- hsa-mir-6856
- hsa-mir-6894
- hsa-mir-6508
- hsa-mir-940
- hsa-mir-324
- hsa-mir-215
- hsa-mir-4263
- hsa-mir-146a
- hsa-mir-21
- hsa-mir-3610
- hsa-mir-29b-1
- hsa-mir-126
- hsa-mir-208b
- hsa-mir-6793
- hsa-mir-3142
- hsa-mir-3115
- hsa-mir-6833
- hsa-mir-1236
- hsa-mir-151a
- hsa-mir-548aw
- hsa-mir-29a
- hsa-mir-1302-5
- hsa-mir-194-1
- hsa-mir-4673
- hsa-mir-3158-1
- hsa-mir-223
- hsa-mir-2278
- hsa-mir-6804
- hsa-mir-4485
- hsa-mir-3655
- hsa-mir-6797
- hsa-mir-6844
- hsa-mir-6802
- hsa-mir-6084
- hsa-mir-548d-1
- hsa-mir-2909
- hsa-mir-4461
- hsa-mir-3662
- hsa-mir-4480
- hsa-mir-6800
- hsa-mir-3620
- hsa-mir-6866
- hsa-mir-7848
- hsa-mir-4738
- hsa-mir-3189
- hsa-mir-4258
- hsa-mir-553
- hsa-mir-941-1
- hsa-mir-486-1
- hsa-mir-5001
- hsa-mir-5581
- hsa-mir-30d
- hsa-mir-3153
- hsa-mir-3128
- hsa-mir-4657
- hsa-mir-6816
- hsa-mir-573
- hsa-mir-1180
- hsa-mir-3199-2
- hsa-mir-625
- hsa-mir-548v
- hsa-mir-218-1
